Organism: Homo sapiens
Source: Biocyc, Enrichment Map gene sets

Genes (1):
ALDH18A1

Pathway: ornithine de novo  biosynthesis
Identifier: ARGININE-SYN4-PWY
